Compound: CURARE
Species: Homo sapiens
Database: DSigDB
Evidence: approved drug, PubChem bioassay activity

Targets (1):
- TDP1 (tyrosyl-DNA phosphodiesterase 1): Potency 0.0211 uM
